Gene list: regulation of cellular component movement (GO:0051270)
Species: Caenorhabditis elegans
Database: WormEnrichr library GO Biological Process AutoRIF
Set type: genes linked to the term through PubMed papers that mention both

Genes (31):
- pat-2 (Integrin alpha pat-2)
- sod-1 (Superoxide dismutase)
- pat-3 (Integrin beta pat-3)
- cdk-8 (Cyclin-dependent kinase 8)
- bar-1 (Beta-catenin/armadillo-related protein 1)
- unc-52 (Basement membrane proteoglycan;Basement membrane-specific heparan sulfate proteoglycan core protein;Ig-like domain-containing protein)
- ced-10 (Ras-related protein ced-10)
- unc-6 (Netrin unc-6)
- abi-1 (SH3 domain-containing protein)
- tln-1 (FERM domain-containing protein;I/LWEQ domain-containing protein;Talin central domain-containing protein)
- unc-115 (Actin-binding lim zn-finger protein limatin involved in axon guidance)
- slt-1 (Slit homolog 1 protein)
- unc-63 (Acetylcholine receptor subunit alpha-type unc-63)
- ced-1 (Cell death abnormality protein 1)
- nep-1 (Neprilysin-1)
- flp-8 (FMRF-Like Peptide)
- ina-1 (Integrin alpha ina-1)
- sax-3 (Protein sax-3)
- unc-5 (Netrin receptor unc-5)
- daf-16 (Forkhead box protein O)
- unc-40 (Netrin receptor unc-40)
- daf-19 (RFX-like transcription factor daf-19)
- let-19 (Mediator of RNA polymerase II transcription subunit 13)
- abl-1 (F-actin binding domain-containing protein;Tyrosine-protein kinase;Tyrosine-protein kinase abl-1)
- unc-97 (LIM domain-containing protein unc-97)
- rad-23 (UV excision repair protein RAD23)
- ndk-1 (Nucleoside diphosphate kinase)
- ceh-13 (Homeobox protein ceh-13)
- dyn-1 (Dynamin)
- lin-39 (Homeobox protein lin-39)
- osm-5 (Intraflagellar transport protein 88 homolog)
